regulation of DNA-templated transcription elongation
Rattus norvegicus, Gene Ontology annotations

Any process that modulates the frequency, rate or extent of transcription elongation, the extension of an RNA molecule after transcription initiation and promoter clearance by the addition of ribonucleotides catalyzed by a DNA-dependent RNA polymerase.

Identifier: GO:0032784
Synonyms: regulation of DNA-dependent transcription, elongation; regulation of DNA-templated transcription, elongation; regulation of transcription elongation, DNA-dependent
Parent terms: is a regulation of DNA-templated transcription
Regulates: regulates DNA-templated transcription elongation
Child terms with annotated genes: negative regulation of DNA-templated transcription, elongation (26); positive regulation of DNA-templated transcription, elongation (35); regulation of transcription elongation by RNA polymerase II (69)
Aspect: biological process
Evidence codes: IEA electronic annotation; ISO sequence orthology

Genes annotated directly (5):
- Ccar2 (cell cycle and apoptosis regulator 2): involved in, IEA; ISO
- Ercc6 (ERCC excision repair 6, chromatin remodeling factor): involved in, IEA; ISO
- Setd5 (SET domain containing 5): involved in, IEA; ISO
- Supt5h (SPT5 homolog, DSIF elongation factor subunit): involved in, IEA
- Zfp326 (zinc finger protein 326): involved in, ISO

Further genes annotated to more specific terms (73):
- Aff1 (ALF transcription elongation factor 1)
- Axin1 (axin 1)
- Brd4 (bromodomain containing 4)
- Btbd18 (BTB domain containing 18)
- Cbx7 (chromobox 7)
- Ccnk (cyclin K)
- Ccnt1 (cyclin T1)
- Ccnt2 (cyclin T2)
- Cdc73 (cell division cycle 73)
- Cdk12 (cyclin-dependent kinase 12)
- Cdk13 (cyclin-dependent kinase 13)
- Cdk9 (cyclin-dependent kinase 9)
- Cdkl5 (cyclin-dependent kinase-like 5)
- Ctnnb1 (catenin beta 1)
- Dab2 (DAB adaptor protein 2)
- Eaf1 (ELL associated factor 1)
- Eaf2 (ELL associated factor 2)
- Eapp (E2F-associated phosphoprotein)
- Ell (elongation factor for RNA polymerase II)
- Ell2l1 (elongation factor for RNA polymerase II 2 like 1)
- Ell3 (elongation factor for RNA polymerase II 3)
- Eloc (elongin C)
- ENSRNOG00000068353
- Ezh2 (enhancer of zeste 2 polycomb repressive complex 2 subunit)
- Gtf2f1 (general transcription factor IIF subunit 1)
- Hexim1 (HEXIM P-TEFb complex subunit 1)
- Hnrnpu (heterogeneous nuclear ribonucleoprotein U)
- Ikzf1 (IKAROS family zinc finger 1)
- Ints1 (integrator complex subunit 1)
- Ints10 (integrator complex subunit 10)
- Ints11 (integrator complex subunit 11)
- Ints12 (integrator complex subunit 12)
- Ints13 (integrator complex subunit 13)
- Ints14 (integrator complex subunit 14)
- Ints15 (integrator complex subunit 15)
- Ints2 (integrator complex subunit 2)
- Ints3 (integrator complex subunit 3)
- Ints4 (integrator complex subunit 4)
- Ints5 (integrator complex subunit 5)
- Ints6 (integrator complex subunit 6)
- Ints7 (integrator complex subunit 7)
- Ints8 (integrator complex subunit 8)
- Ints9 (integrator complex subunit 9)
- Kat7 (lysine acetyltransferase 7)
- Ldb1 (LIM domain binding 1)
- Map2k1 (mitogen activated protein kinase kinase 1)
- Nelfa (negative elongation factor complex member A)
- Nelfb (negative elongation factor complex member B)
- Nelfcd (negative elongation factor complex member C/D)
- Nelfe (negative elongation factor complex member E)
- Parp1 (poly (ADP-ribose) polymerase 1)
- Ppp1ca (protein phosphatase 1 catalytic subunit alpha)
- Ppp1r10 (protein phosphatase 1, regulatory subunit 10)
- Ppp2ca (protein phosphatase 2 catalytic subunit alpha)
- Ppp2r1a (protein phosphatase 2 scaffold subunit A alpha)
- Pwwp2a (PWWP domain containing 2A)
- Pwwp2b (PWWP domain containing 2B)
- Recql5 (RecQ like helicase 5)
- Rnf168 (ring finger protein 168)
- Rnf8 (ring finger protein 8)
- Scaf8 (SR-related CTD-associated factor 8)
- Shh (sonic hedgehog signaling molecule)
- Sirt6 (sirtuin 6)
- Supt4h1 (SPT4 homolog, DSIF elongation factor subunit)
- Tox4 (TOX high mobility group box family member 4)
- Vhl (von Hippel-Lindau tumor suppressor)
- Wdr43 (WD repeat domain 43)
- Wdr82 (WD repeat domain 82)
- Zc3h4 (zinc finger CCCH-type containing 4)
- Zc3h6 (zinc finger CCCH type containing 6)
- Zc3h8 (zinc finger CCCH type containing 8)
- Zmynd11 (zinc finger, MYND-type containing 11)
- Zmynd8 (zinc finger, MYND-type containing 8)
